MP:0000255 vasculature congestion
Mus musculus, Enrichr library MGI Mammalian Phenotype 2017

Set type: genes associated with a phenotype

Genes (16):
- Bcar1 (breast cancer anti-estrogen resistance 1)
- Cbs (cystathionine beta-synthase)
- Col5a2 (collagen, type V, alpha 2)
- Gbe1 (1,4-alpha-glucan branching enzyme 1)
- Gys1 (glycogen synthase 1, muscle)
- Jun (Jun proto-oncogene, AP-1 transcription factor subunit)
- Lrp5 (low density lipoprotein receptor-related protein 5)
- Ndp (Norrie disease (pseudoglioma) (human))
- Nf1 (neurofibromin 1)
- Pik3ca (phosphatidylinositol-4,5-bisphosphate 3-kinase catalytic subunit alpha)
- Pros1 (protein S (alpha))
- Setd2 (SET domain containing 2)
- Sos1 (SOS Ras/Rac guanine nucleotide exchange factor 1)
- Spta1 (spectrin alpha, erythrocytic 1)
- Th (tyrosine hydroxylase)
- Tspan12 (tetraspanin 12)
